Organism: Xenopus laevis
Source: Gene Ontology annotations
Aspect: biological process
Evidence codes: IEA electronic annotation

Genes annotated directly: acts upstream of or within, IEA (8):
- pop1.L (POP1 homolog, ribonuclease P/MRP subunit L homeolog)
- pop4.L (POP4 homolog, ribonuclease P/MRP subunit L homeolog)
- pop5.L (POP5 homolog, ribonuclease P/MRP subunit L homeolog)
- pop7.L (POP7 homolog, ribonuclease P/MRP subunit L homeolog)
- pop7.S (POP7 homolog, ribonuclease P/MRP subunit S homeolog)
- rpp14.S (ribonuclease P/MRP 14kDa subunit S homeolog)
- rpp38.S (ribonuclease P/MRP 38kDa subunit S homeolog)
- rpp40.L (ribonuclease P/MRP 40kDa subunit L homeolog)

GO term: tRNA 5'-leader removal
Generation of the mature 5'-end of the tRNA, usually via an endonucleolytic cleavage by RNase P.
Identifier: GO:0001682
Synonyms: tRNA 5' leader removal
Parent terms: is a tRNA 5'-end processing
